quaternary ammonium group transmembrane transporter activity
Sus scrofa, Gene Ontology annotations

Enables the transfer of quaternary ammonium groups from one side of a membrane to the other. Quaternary ammonium groups are any compound that can be regarded as derived from ammonium hydroxide or an ammonium salt by replacement of all four hydrogen atoms of the NH4+ ion by organic groups.

Identifier: GO:0015651
Synonyms: quaternary amine transmembrane transporter activity; quaternary ammonium compound transporter activity
Parent terms: is a transmembrane transporter activity
Child terms with annotated genes: amino-acid betaine transmembrane transporter activity (3); carnitine transmembrane transporter activity (6); O-acyl-L-carnitine transmembrane transporter activity (1); thiamine pyrophosphate transmembrane transporter activity (2)
Aspect: molecular function
Evidence codes: IBA biological aspect of ancestor; IEA electronic annotation; ISS sequence or structural similarity

Genes annotated directly (5):
- SLC22A3 (solute carrier family 22 member 3): enables, IEA
- SLC22A2 (solute carrier family 22 member 2): enables, IEA; ISS
- SLC22A4 (solute carrier family 22 member 4): enables, IBA; IEA
- SLC22A1 (solute carrier family 22 member 1): enables, IEA; ISS
- SLC22A5 (solute carrier family 22 member 5): enables, IBA; IEA

Further genes annotated to more specific terms (7):
SLC16A9, SLC22A15, SLC22A16, SLC25A19, SLC25A20, SLC44A4, SLC6A14
